# ABC-type glutathione S-conjugate transporter activity

Organism: Bos taurus
Source: Gene Ontology annotations
Aspect: molecular function
Evidence codes: IEA electronic annotation; ISS sequence or structural similarity

Catalysis of the reaction: an S-substituted glutathione(in) + ATP + H2O = an S-substituted glutathione(out) + ADP + phosphate + H+.

Genes annotated directly (1):
- ABCC1 (ATP binding cassette subfamily C member 1): enables, IEA; ISS

Genes annotated directly: enables, IEA (19):
A0AAA9TZ11, ABCC10, ABCC11, ABCC2, ABCC3, ABCC4, ABCC6, LOC100299180, LOC100337076, LOC100847574, LOC100848700, LOC101906567, LOC107131247, LOC509854, LOC515333, LOC520016, LOC521568, LOC528412, RALBP1

Identifier: GO:0015431
Synonyms: ATP-dependent glutathione S-conjugate export pump; GS-X pump; MRP1/GS-X pump
Parent terms: is a ABC-type transporter activity; is a sulfur compound transmembrane transporter activity
